Organism: Homo sapiens
Source: miEAA, miRPathDB GO Biological process mature

microRNAs (17):
hsa-miR-125b-5p, hsa-miR-126-3p, hsa-miR-128-3p, hsa-miR-138-5p, hsa-miR-181a-5p, hsa-miR-199a-5p, hsa-miR-22-3p, hsa-miR-29b-3p, hsa-miR-29c-3p, hsa-miR-335-5p, hsa-miR-378a-3p, hsa-miR-422a, hsa-miR-452-5p, hsa-miR-4638-3p, hsa-miR-6833-5p, hsa-miR-9-5p, hsa-miR-92a-3p

microRNA set: regulation of steroid biosynthetic process
